Organism: Homo sapiens
Source: Alliance of Genome Resources disease annotations
Evidence codes: IAGP association of genotype and phenotype

Associated genes (1):
- AHR (aryl hydrocarbon receptor): implicated, IAGP

Disease: retinitis pigmentosa 85
A retinitis pigmentosa that has material basis in homozygous or compound heterozygous mutation in AHR on chromosome 7p21.1.
Identifier: DOID:0112142
Synonyms: RP85
Parent terms: is a autosomal recessive disease; is a retinitis pigmentosa
